signal sequence receptor activity
Caenorhabditis elegans, Gene Ontology annotations

Binding to a signal sequence, a short stretch of amino acids found in a protein that acts as a signal for its proper localization in the cell.

Identifier: GO:0005048
Parent terms: is a molecular_function
Child terms with annotated genes: peroxisome signal sequence receptor activity (1); endoplasmic reticulum signal sequence receptor activity (3); ER lumen protein retrieval receptor activity (2)
Aspect: molecular function
Evidence codes: IBA biological aspect of ancestor

Genes annotated directly (1):
- sec-61.A (Translocon Sec61/SecY plug domain-containing protein): enables, IBA

Further genes annotated to more specific terms (6):
- F21D5.7 (Signal recognition particle 54 kDa protein)
- erd-2.2 (ER lumen protein-retaining receptor erd-2.2)
- srpa-68 (Signal recognition particle subunit SRP68)
- F25G6.8 (Signal recognition particle 14 kDa protein)
- erd-2.1 (ER lumen protein-retaining receptor erd-2.1)
- prx-5 (TPR_REGION domain-containing protein)
